Organism: Drosophila melanogaster
Source: FlyEnrichr library GO Biological Process GeneRIF
Set type: genes linked to the term through PubMed papers that mention both

Genes (10):
NetB, 36823, Mmp2, Semp1, peb, foxo, Pxt, NetA, SP, 192347

Set: regulation of ovulation (GO:0060278)
